Disease: Optic Atrophy
Species: Homo sapiens
Database: Comparative Toxicogenomics Database
Identifier: MESH:D009896

Marker or mechanism genes (6):
- DNM1L (dynamin 1L): PMID 17460227
- NDUFS3 (NADH:ubiquinone oxidoreductase core subunit S3): PMID 14729820
- NMNAT1 (nicotinamide nucleotide adenylyltransferase 1): PMID 22842229
- SLBP (stem-loop histone mRNA binding protein): PMID 30695021
- SLC25A46 (solute carrier family 25 member 46): PMID 26168012
- TBCD (tubulin folding cofactor D): PMID 27666370
